# biotin metabolic process

Organism: Homo sapiens
Source: Gene Ontology annotations
Aspect: biological process
Evidence codes: IBA biological aspect of ancestor; IEA electronic annotation; NAS non-traceable author statement; TAS traceable author statement

The chemical reactions and pathways involving biotin, cis-tetrahydro-2-oxothieno(3,4-d)imidazoline-4-valeric acid; the (+) enantiomer is very widely distributed in cells and serves as a carrier in a number of enzymatic beta-carboxylation reactions.

Genes annotated directly (4):
- BTD (biotinidase): involved in, TAS; IBA
- HLCS (holocarboxylase synthetase): involved in, TAS; IEA
- MCCC1 (methylcrotonyl-CoA carboxylase subunit 1): involved in, NAS PMID:11401427; NAS PMID:22869039
- SLC5A6 (solute carrier family 5 member 6): involved in, IEA

Identifier: GO:0006768
Synonyms: biotin metabolism; vitamin B7 metabolic process; vitamin B7 metabolism; vitamin H metabolic process; vitamin H metabolism
Parent terms: is a sulfur compound metabolic process; is a monocarboxylic acid metabolic process
